Set: RPL13
Species: Homo sapiens
Database: Enrichr library BioPlex 2017
Set type: proteins that physically interact with the named protein or belong to its complex
Resource: http://bioplex.hms.harvard.edu/

Genes (34):
CNBP GADD45GIP1 IPO5 KNOP1 MAGEB10 MECP2 MRPL1 MRPL13 MRPL17 MRPL27 MRPL28 MRPL30 MRPL32 MRPL34 MRPL38 MRPL40 MRPL47 MRPL48 MRPL55 NSUN4 NUFIP1 PUM3 RANBP6 RBM34 RPL18A
RPL26L1 RPL30 RPL37A RRS1 SART3 TEX10 TUBA8 ZC3HAV1 ZNF512
